Organism: Homo sapiens
Source: GenCC gene-disease validity submissions

Genes (1):
- CACNA1A (calcium voltage-gated channel subunit alpha1 A): supportive (autosomal dominant, Orphanet) PMID:12162387

Disease: benign paroxysmal torticollis of infancy
Identifier: MONDO:0019113
